Organism: Homo sapiens
Source: Probes & Drugs

Targets (6):
- BLOC1S6 (biogenesis of lysosomal organelles complex 1 subunit 6): inhibitor; cellular pActivity 4.97; drug target
- PB2: inhibitor; cellular pActivity 4.97; drug target
- PBRM1 (polybromo 1): inhibitor; cellular pActivity 4.97; drug target
- REP: biochemical pActivity 4.21
- RPOB: modulator
- RPOC: modulator

Compound: FAVIPIRAVIR
